# Hyperalgesia

Organism: Rattus norvegicus
Source: miEAA, MNDR mature

microRNAs (33):
- rno-miR-29c-3p
- rno-miR-219a-5p
- rno-miR-148b-3p
- rno-miR-384-3p
- rno-miR-30a-5p
- rno-miR-183-5p
- rno-miR-207
- rno-miR-186-5p
- rno-miR-129-5p
- rno-miR-494-3p
- rno-miR-133a-3p
- rno-miR-423-3p
- rno-miR-20a-5p
- rno-miR-15b-5p
- rno-miR-24-3p
- rno-miR-1-3p
- rno-miR-181a-5p
- rno-miR-146b-5p
- rno-miR-181d-5p
- rno-miR-20b-3p
- rno-miR-30e-5p
- rno-miR-34a-5p
- rno-let-7b-5p
- rno-miR-26b-5p
- rno-miR-7a-5p
- rno-miR-19a-3p
- rno-miR-290
- rno-miR-20b-5p
- rno-miR-129-2-3p
- rno-miR-19b-3p
- rno-miR-17-5p
- rno-miR-23a-3p
- rno-miR-100-5p
